relapsing-remitting multiple sclerosis
Rattus norvegicus, Alliance of Genome Resources disease annotations

A multiple sclerosis that is characterized by relapse (attacks of symptom flare-ups) followed by remission (periods of recovery). Symptoms may vary from mild to severe, and relapses and remissions may last for days or months. More than 80 percent of people who have MS begin with relapsing-remitting cycles.

Identifier: DOID:2378
Synonyms: Acute Relapsing Multiple Sclerosis; Relapsing-remitting MS; RRMS
Parent terms: is a multiple sclerosis
Evidence codes: IEA electronic annotation

Associated genes (30):
- Adamts14 (ADAM metallopeptidase with thrombospondin type 1 motif, 14): implicated via orthology, IEA based on ADAMTS14 (Hsa)
- Apoa4 (apolipoprotein A4): marker via orthology, IEA based on APOA4 (Hsa)
- Cd36 (CD36 molecule): marker via orthology, IEA based on CD36 (Hsa)
- Cd80 (Cd80 molecule): marker via orthology, IEA based on CD80 (Hsa)
- Chi3l1 (chitinase 3 like 1): marker via orthology, IEA based on CHI3L1 (Hsa)
- Chi3l3 (chitinase 3-like 3): marker via orthology, IEA based on CHIA (Hsa)
- Chia (chitinase, acidic): marker via orthology, IEA based on CHIA (Hsa)
- Chial1 (chitinase acidic-like 1): marker via orthology, IEA based on CHIA (Hsa)
- Chit1 (chitinase 1): marker via orthology, IEA based on CHIT1 (Hsa)
- Cspg4 (chondroitin sulfate proteoglycan 4): implicated via orthology, IEA based on CSPG4 (Hsa)
- Ctss (cathepsin S): marker via orthology, IEA based on CTSS (Hsa)
- Fas (Fas cell surface death receptor): implicated via orthology, IEA based on FAS (Hsa)
- Grn (granulin precursor): marker via orthology, IEA based on GRN (Hsa)
- Havcr1 (hepatitis A virus cellular receptor 1): marker via orthology, IEA based on HAVCR1 (Hsa)
- Havcr1l1 (hepatitis A virus cellular receptor 1 like 1): marker via orthology, IEA based on HAVCR1 (Hsa)
- Havcr1l2 (hepatitis A virus cellular receptor 1 like 2): marker via orthology, IEA based on HAVCR1 (Hsa)
- Hsc70-ps1 (heat shock cognate protein 70, pseudogene 1): marker via orthology, IEA based on HSPA8 (Hsa)
- Hspa8 (heat shock protein family A (Hsp70) member 8): marker via orthology, IEA based on HSPA8 (Hsa)
- Hspa8-ps23 (heat shock protein family A (Hsp70) member 8, pseudogene 23): marker via orthology, IEA based on HSPA8 (Hsa)
- Klc1 (kinesin light chain 1): implicated via orthology, IEA based on KLC1 (Hsa)
- Mmp19 (matrix metallopeptidase 19): marker via orthology, IEA based on MMP19 (Hsa)
- Mmp9 (matrix metallopeptidase 9): marker via orthology, IEA based on MMP9 (Hsa)
- Nefh (neurofilament heavy chain): marker via orthology, IEA based on NEFH (Hsa)
- Nefl (neurofilament light chain): marker via orthology, IEA based on NEFL (Hsa)
- Nod2 (nucleotide-binding oligomerization domain containing 2): implicated via orthology, IEA based on NOD2 (Hsa)
- Nog (noggin): marker via orthology, IEA based on NOG (Hsa)
- S100b (S100 calcium binding protein B): marker via orthology, IEA based on S100B (Hsa)
- Serpine1 (serpin family E member 1): marker via orthology, IEA based on SERPINE1 (Hsa)
- Timd2 (T-cell immunoglobulin and mucin domain containing 2): marker via orthology, IEA based on HAVCR1 (Hsa)
- Timp1 (TIMP metallopeptidase inhibitor 1): marker via orthology, IEA based on TIMP1 (Hsa)
